J22352
Homo sapiens, Probes & Drugs

Targets (5):
- HDAC1 (histone deacetylase 1): biochemical pActivity 4.95; cellular pActivity 4.95
- HDAC11 (histone deacetylase 11): biochemical pActivity 4.86; cellular pActivity 4.86
- HDAC6 (histone deacetylase 6): biochemical pActivity 8.4; cellular pActivity 8.6
- HDAC8 (histone deacetylase 8): biochemical pActivity 6.42; cellular pActivity 6.51
- MELK (maternal embryonic leucine zipper kinase): biochemical pActivity 6.7
